GO term: negative regulation of myeloid progenitor cell differentiation
Species: Homo sapiens
Database: Gene Ontology annotations
Description: Any process that stops, prevents or reduces the frequency, rate or extent of myeloid progenitor cell differentiation.
Identifier: GO:1905454
Synonyms: down regulation of myeloid progenitor cell differentiation; down-regulation of myeloid progenitor cell differentiation; downregulation of myeloid progenitor cell differentiation
Parent terms: is a negative regulation of hematopoietic progenitor cell differentiation; is a regulation of myeloid progenitor cell differentiation
Regulates: negatively regulates myeloid progenitor cell differentiation
Aspect: biological process
Evidence codes: IBA biological aspect of ancestor; IMP mutant phenotype

Genes annotated directly (1):
- DPF2 (double PHD fingers 2): involved in, IMP PMID:28533407; IBA
